Set: CEBPB (part 4 of 4)
Species: Homo sapiens
Database: Harmonizome dataset ENCODE Transcription Factor Targets
Description: CCAAT/enhancer binding protein (C/EBP), beta. This intronless gene encodes a transcription factor that contains a basic leucine zipper (bZIP) domain. The encoded protein functions as a homodimer but can also form heterodimers with CCAAT/enhancer-binding proteins alpha, delta, and gamma. Activity of this protein is important in the regulation of genes involved in immune and inflammatory responses, among other processes. The use of alternative in-frame AUG start codons results in multiple protein isoforms, each with distinct biological functions. [provided by RefSeq, Oct 2013] (NCBI Entrez Gene Database, 1051)
Link: http://www.ncbi.nlm.nih.gov/gene/1051
Set type: transcription factor
Association: target gene-transcription factor associations by binding of transcription factor near transcription start site of gene
Measurement: transcription factor DNA-binding by ChIP-seq

Genes, continued:
NUP160, POLR2J3, COPS7A, EFHC1, BPIFB2, KCTD16, FBF1, FLJ40194, CWC27, POLDIP3, EIF6, PIK3CG, MRGPRX3, GMEB1, LDB1, CDK5, PLAGL1, KCNB1, ATF3, LGI4, LRP2BP, CDC42BPB, GBX2, MIR4522, CD109,
EVI5L, CARD14, PBRM1, HACE1, DNAJA2, PAPOLG, MIR99AHG, NUDT12, FTO, DEFB114, JADE1, KRT4, OR10X1, NRIP2, PPIE, CAPZA3, PPHLN1, POLH, COX7A2, MYADM, GON7, ANKAR, GLI3, FOXC1, DNAJC22,
DBR1, AARS2, PGLS, PLP2, DEFB124, H2BC21, BRSK2, YJU2, CRY2, ACP2, OR10A4, HCAR2, H2AC21, MYB, DIPK2A, INO80D, CORO7, RTL8A, NUB1, COG8, AIDA, ADAR, DMAC2L, KCNK1, PPP1R17,
C22orf31, PPDPFL, ITPA, POLR2M, GATD3, ESRRA, FKBP8, CDC20B, PFKP, BAG3, SVBP, CD248, EPS15L1, OTX1, PAFAH2, NCOR1, ATP6V1G1, ALDH7A1, MAN2A2, INSL5, NUSAP1, MIR3529, MIR548H4, ATM, IST1,
JPT1, NXPE1, NUP35, H2BC26, NIBAN2, MUC16, HAVCR1, MIR759, CAD, ABR, EDEM3, KIF22, NKAPD1, BSN, MIR26B, MRPS24, PIN1, NUP133, COPS7B, CDC20, GAREM2, LOC285629, ERGIC1, APOD, GCNT2,
MROH8, BIN1, COL7A1, KIF23, CGNL1, ATAD3B, CASP3, ADAM15, MTUS1, FAM89A, MAGT1, NOL3, LINC01816, LMNB2, ARIH2, LYPLA2, HDAC6, NDNF, ZNF22-AS1, MIR1181, LOC100129055, CHCHD2, HEATR1, PIGS, LINC03042,
CGB2, GTF2A1, VMA22, CARTPT, GHR, PLA2G12B, ITGAL, LIPT2, FNIP1, NFYA, PCDH20, CEACAM5, TENT4A, LY9, DNASE1L1, PRDX4, ATG5, FGF19, CER1, MIR659, OSBP2, HELLS, LYSMD1, CSTF1, DOP1B,
DTL, KCTD8, PPARA, MET, LOC100507053, EXOC5, BET1L, MAP3K11, AP4B1, MAFG, COL19A1, BLOC1S3, CHADL, LIPG, MLPH, TRMT9B, P4HTM, ADRA2B, PCDHB3, FTCDNL1, PLA2G5, H4C8, HSPB7, METTL4, GNA11,
NOCT, GADD45A, CPXM2, ATP5F1D, KLHDC9, MIR320C1, NCAPG, ADAMTS10, ASB9, MIR181D, MIR155HG, MIR549A, LINC00479, CSGALNACT1, MIR3179-2, NMRK2, INTS9, COQ8B, MBLAC2, DIRC3, ABRA, COL21A1, PHKA1, CNOT3, AKAP9,
MIR4462, MACF1, LOC653513, BICDL1, PPP1R35, LONRF3, DCAF10, ITPR1, CCBE1, MIR92B, OR6K6, CLEC2B, LOC646626, PAM16, FOXB1, ANKRD53, ERI1, DDX41, AKAP17A, ELAVL2, NR4A2, NXPH3, CYB5D1, HMG20A, MIR4708,
OR52J3, CCND1, KCNJ6, IGF2-AS, MIR4288, MIR520D, DDRGK1, PHOSPHO1, MTRNR2L3, CD80, LOC100132146, CFLAR, NEK8, ACVR2B, ITGB1BP2, IFT122, LMLN, MYO1C, ENTPD5, COMMD3-BMI1, LHX1, MIR1305, EBF1, HOOK1, LHX5,
MVB12B, FBXW9, HEATR5B, IGHMBP2, NMUR1, IRF2BP2, SACK1C, AP3S1, PC, HDAC2, NOP9, ASAH2, FBLL1, ELP5, DSP, NUDT2, FAM222A, ADGRA2, MST1L, CAST, MARCHF2, CFAP77, PCLAF, ID1, PNISR,
MIR3935, FGD3, MIR454, CCL1, AP1S3, FHL2, FNBP4, LSM3, GHITM, DAPK1, ITGBL1, MPP4, IFT80, ENTPD4, BBIP1, ARLN, NKAP, CNTN4, LOC100506804, MLLT3, CBX2, HSPA8, ADGRD1, CDAN1, AHSA1,
MIR1915, GCA, MAZ, H2BC3, EFCAB6, MIR96, AP1S1, PERP, COL9A2, ISOC1, MLST8, PHF2P1, BAIAP2L1, DMKN, PACS2, PLPP5, LRRC56, FAM167A, NOP53, C5orf63, CCL25, LRP11, MCRIP1, NHSL1, LRCH2,
CFAP74, MLKL, WDCP, MIR3973, APOLD1, NMT2, MYPOP, LGALS17A, POLK, MIR4435-2, NOP14-AS1, ERCC2, ENDOD1, ANKMY2, MIR3621, FRZB, MTIF3, IVD, FAM78A, ART5, DRC10, HARS1, ATAD2, C8orf34, LOC400927,
C1orf159, BNIP3L, F5, DDIT4, EMP3, FBXL18, NUP93, DISP1, PMEL, CIAO2B, ELP4, POGLUT1, CDKN2A, KDM6A, CTF1, ASCC2, FNDC4, CHD2, LINC00239, LMF2, FKBP11, EVX1, GSTP1, MIR3944, OR1K1,
MOB3C, C3orf62, GALNT4, MIR4757, HCN4, LOC339874, GALC, AGPAT3, AMN, CDK15, FAM3A, MED31, MRPL9, EIF3IP1, EPHB4, DHRS13, NADK2, CREB3, FBXO15, AK1, SACK1A, NDUFB5, LINC00339, PALS1, GXYLT2,
CLDN4, FCER2, ETHE1, DLX3, CNN3, ATP2C1, FLRT2, ANKRD33, MYLK4, NPEPPS, MIR155, CAV3, KLHL1, DNAH14, YWHAH-AS1, PITX2, CARD8-AS1, GOLT1B, MIR4633, PIM3, FLJ45079, GOLPH3, NEURL4, MIR580, LINC00229,
GINS3, MIR3660, LOC728392, GNB5, CYRIB, EPB41L4B, SLC49A3, KIAA1143, PAIP2, ABCC11, KLHL27, MAP4K1, C10orf62, H2AC12, IL27, MYL4, NCKAP1, NPNT, GAS6, CTHRC1, NINJ2, ADCK1, PLK3, OR13C2, KMT2C,
ZBED11, NUDT19, MAPRE3, BLMH, LOC440600, APOBEC3B, MTF1, LZTS2, LOC100288974, LRRC8B, FBP1, OR51B6, FGFBP1, CFAP53, PRORSD1P, PLBD1, PPBP, DNAL1, NGEF, CLRN1-AS1, MIR661, CHMP2B, NUDT3, PCSK1N, PPY2P,
POU4F3, NR1H5P, ITPR2, KBTBD7, PCSK4, CLCA1, NHLRC3, LRR1, LINC03124, ENSA, MTX2, GAD2, MEF2B, ELFN2, METTL25, NDC80, MRPL44, CLEC4C, LOC339593, HSPD1, OGT, JRKL, FABP1, COIL, LETM2,
CARMN, LOC399815, CAPNS1, DYRK1A, NT5C1B, CLHC1, GBP1P1, GDE1, BABAM1, GNA13, LINC00235, KRT24, PHACTR3, LOC283731, CCSAP, AKIP1, MAEA, LAMA3, MAGI2, MBD2, CDA, OR2D2, PRKCSH, CERS4, MIR4469,
ALG1L2, MIR3153, MIR3190, CYP1B1, MIR4672, LOC284023, CCDC40, NREP, CD14, ASIC4, ARMC1, C8orf33, FBLN5, EIF5A, DHX38, EPHA6, KAT7, GADD45G, ETV2, ADAP1, LOC256880, LETMD1, CETN1, C1GALT1, KIAA0513,
CDC42BPA, MBD6, GINS1, MECP2, NUDT18, NSMF, DLL3, MX2, MED28, EMB, EDA2R, DDB2, MIR145, MPZL2, H4C9, CREG2, MSH4, LRPPRC, LCE2D, MRPL23-AS1, PARM1, EHBP1, MROH7-TTC4, EPS8, DNASE2,
DPY30, NUDT14, SNU13, FDX2, IFIH1, NPAS4, GEMIN7, BSDC1, JRK, MIR3939, FRS2, CRNDE, CAPS, MIR339, LINC02872, CALML5, GOLGA7B, MGAT4A, CCDC3, DBP, PIK3R3, OR52W1, NAA40, ETAA1, DDX49,
LRFN3, ACSL4, NUP155, ACTR1B, CDH1, AGPAT5, LSM14B, LPCAT3, BCKDK, FLJ30679, FOXR1, MMP28, PHF20, DNAI7, GRB2, ADGRF4, HSPBP1, FGF7, AEBP2, COA4, ABCA3, ANKRD13A, LOC100335030, NAA60, POP4,
PALM2AKAP2, FNDC3A, PASK, DHRS4L1, PPP2R3A, OR2C1, PPP1R9B, FHIP1A, EMD, PRDX6, MXD1, BEND6, MANSC1, CHMP5, LPP-AS2, GSTT1, XTBD1, FBN2, FCHO2, CENPW, MIR2861, NATD1, ATRN, DDX51, CATSPERE,
DEGS2, MYZAP, GABRA5, LOC100507091, GRIN2D, AKT3, ALKBH2, LOC100505782, MATCAP1, JOSD1, MIR627, NUAK1, ALOX5, HNF1A-AS1, CEP164, NR2C2, HAT1, BPHL, CCDC6, PIEZO2, CASC2, ANXA2P3, CLCC1, CYSTM1, CHMP1B,
CEP15, C7orf57, NOLC1, DZANK1, MARCHF4, GNB4, PRKCA, KRTAP8-1, OXTR, MIR193B, DRAP1, ANAPC16, CIDECP1, CRBN, ANKRD46, ILDR1, PIP5K1B, BBS1, MARCKSL1, LAMC3, NR1D2, ATP5MJ, GGNBP2, CPB2, FBXL8,
DHX40, CCNG2, MIR4799, HSF1, CD274, CPS1, MIR4468, GOLGA1, GPKOW, FZR1, HTR3D, C9orf40, CTTNBP2NL, CD200, LHX2, ANKRD28, DNAJC2, CHLSN, NHLRC1, MIR639, SPATA31H1, ADORA3, EPS8L3, NR1D1, EFCAB7,
SMIM26, GLI4, CACUL1, MTPN, HPGD, DEFB133, OCEL1, CTH, ADGRE2, ALCAM, GLCCI1, HRC, DLG2, DGKB, LMO3, ENPEP, MNS1, ESR2, ANXA1, GPHRA, PKD1L1-AS1, MTTP, LDOC1, PIGV, MIR4767,
ARPP19, AGPAT4, PDCD2, MEX3A, MIR384, PRDX3, HAUS1, CFAP69, ALB, HNRNPA1P10, LOC100130691, MN1, GHRL, ERGIC2, PGC, LZTR1, HINT1, PDCL, FBXL15, BOD1, NRN1, LOC155060, OBSL1, MEX3C, CREG1,
HSPG2, ATXN7L3, MIR3649, MARCHF7, MRPS30, FAAP24, NXT1, GLIS1, MIR3650, C11orf58, PGBD4, GLIPR1L2, DHX34, MED22, LOC100507634, COX16, IGIP, LARS2, AQP9, JAKMIP1, DCUN1D2, CA11, DMXL2, GALNT12, COX19,
CUX1, MRPL12, CHKA, BCAS4, FASTKD1, ACAD11, ANK2, OR1D4, MRPL55, KIF5A, MLYCD, NR2F2, GULP1, MREG, DNPEP, BICRAL, PKDCC, PLCG1, NDUFB9, LYPLA1, MIR675, LRMDA, MEFV, MAP3K7, MIER1,
C6orf120, PGM5P2, AQP2, ING5, OR8K1, C8orf58, HSD17B6, CAPRIN1, FMO4, ACTR6, FLOT2, GRID2, POLI, ABCC6, LRRC8E, ATAD2B, CHST11, AK4, FASTKD5, NKIRAS2, MATCAP2, DNAJC24, MAP9, PBXIP1, LPAR6,
PHTF2, MSMO1, CYP4F12, CYP4F3, ASZ1, PDE6D, CEP85L, MAN1A1, CIMAP3, ACOX2, ATP5PB, MCL1, GALNT7, BATF3, MT1H, MSI1, FAM3C, AHI1-DT, FBXO27, FBXL19, HK2, ARV1, CHERP, NUDT17, CHMP1A,
DIS3L2, GGPS1, BTD, IER3, JPT2, ABHD6, AZU1, OR52H1, GPR146, LINC00467, CHD1L, HDGFL3, CFAP45, CACNA2D4, PHYHIPL, HEXIM2, DHRS3, MAPT, MRPS6, LYRM4, METTL17, EFHB, MSANTD4, PLCXD1, GDF1,
ATP5PF, GGT7, DNAJA1P5, PIGY, BDNF, APLF, CYFIP1, MAD1L1, FZD7, CTNS, EZH2, KLF3, MYO7A, MIR4714, LOC100507564, ORMDL2, MIR4287, BICRA, MFSD11, AMER1, COL5A1, GPR85, CCDC71L, DUSP28, GAS2L3,
ADAMTS5, KIAA2013, ITGA5, GBGT1, CENPS-CORT, ALPL, LRP4, LRRC8C, MIR1276, HSPA5, MIRLET7I, MRPL13, CALCOCO2, ARID4A, LINC00336, ACTN4, LOC148696, GYPC, EPHX1, CAV1, ANXA11, LGALS9, OSBP, HEXD, BATF2,
PCDH1, LMAN2, CES1P1, H2BC18, AMIGO1, API5, CCDC144CP, CHMP3, HOXC12, KLK12, ART4, KIF18A, FLJ21408, CETN2, MGC72080, NDUFB1, H2AJ, ATP7B, MGA, HKDC1, ADCY8, CAMSAP2, DNAJC8, FASTK, ERMP1,
MOGAT1, MIR3648-1, ATP5F1B, CDK10, MGC27382, BAHCC1, KRT42P, MMP17, MED13, PPIH, CEACAM6, BBS10, GPR108, ANKHD1-EIF4EBP3, HTATSF1, ATP8A1, DOCK8, IGF1R, CSF3, ERN1, ASB11, MIR24-2, CLASP1, SHLD2, CHMP4C,
FAM8A1, MAFB, NEK5, GON4L, GPATCH3, CSKMT, CAND2, GRHL2, CTR9, HUS1B, ANKMY1, DSN1, CXCL17, CIC, HOXB5, EEF1DP3, CYP2C19, CDC27, ABCB6, FSIP2, LRPAP1, C2CD5, KLF10, IL20RA, EIF4A3,
CMKLR2, CDCP2, PNOC, PKD1L2, OR51E2, ANKRD18A, CLPP, ACTR1A, MATN3, S1PR3, IGFBP5, LSM5, PIAS3, H4C13, ALMS1, LOC642361, CCDC117, FRAS1, MIR4270, FBXO10, APTX, ABCC2, CD27, EFCAB14, MDC1,
LINC00189, LOC283710, NUDT16L1, KRTAP2-1, COL16A1, DEGS1, POLR3D, CFAP91, NXN, MIR33B, KRTAP4-5, PCDH12, LINC01121, GK, PKN1, CA12, GATM, PHF1, DHX58, MMUT, FGF23, ENOPH1, EGOT, EEIG2, FERMT2,
H2AC18, DRC1, MED25, MXD3, ADSS1, CCDC169, PARD3, MRGBP, MACROD2, HNRNPH2, NR2F1, CUL3, CLEC10A, EDRF1, CAMKK1, ACTR2, SELENOI, GNS, PDYN, LINC01011, EBLN2, ANKH, KRT19, NFE2L1, PP2D1,
SLF1, NABP2, PON1, HMGA2, NFYC, AIRIM, EIF4A1, MYOM1, MAMSTR, P2RX7, EIF1AD, BRDT, MIR4325, CCT2, CUL4B, DDX60L, NIT1, FBXO36, MIR1253, MTMR4, MAP2K3, ABRAXAS1, BDH2, MMD2, LOC100133315,
ANGPTL8, CCDC92, AGPAT1, C20orf173, DR1, APOBEC3C, FBXO7, ATRX, GARNL3, LRRC18, MTFR2, NAA80, MEAF6, ANXA13, EMC2, PHF6, CFAP100, PCDH11X, PBLD, ERICH6, AGBL5, MISP, GDF11, DDX52, ITGB1BP1,
ADH5, CHRNE, ATP8B4, MTMR2, NPM3, CANT1, FAT1, CLPSL2, EIF4B, FKBP5, H2BP2, PDP1, NRGN, ADGRG5, CYTH1, ATP5IF1, OXSR1, MIR1233-1, NTN3, NOP14, PHF7, PPIAL4G, LY6S-AS1, PET117, DLG4,
KLHL30, DHCR7, ABCA7, OSER1, TASOR2, NRROS, COL8A2, PPP2R3B, MIR3179-3, ABCA17P, NCF1B, NALCN, SPEN-AS1, GUF1, NXF1, PRMT5, COQ2, DEK, CERS6, COQ7, KCNG1, POU2F2, ATE1, KIF3C, POU2F3,
STUM, MKRN2, CATSPER3, CDKAL1, LOC283299, GLS2, PES1, DPH7, PIBF1, PARP15, KRAS, MCM3, PALLD, ARID1A, NASP, IFT74, MIR4667, C19orf33, DICER1-AS1, CCNI, ATF1, EIF5, MIR451B, MYL5, MIR4424,
KCTD19, KIFAP3, PSMA3-AS1, LDLR, LENG8, FAM229B, CA5B, COL11A1, COPG1, MIR103A2, ECE2, DHX29, MIB2, FAM13C, CHST10, GK5, PDCD1, MAGIX, CFAP20, MIR1260A, ATP13A3, PCID2, CEP192, ALDH16A1, KSR2,
ERH, C8orf44-SGK3, UQCC6, PIH1D2, MIR4710, ABCA8, ANXA2P1, HSPA1L, MDM4, HAUS3, CYP7A1, CXCL5, MCPH1, DAP3, FBXO31, MT1E, CASD1, GAS2L2, ECD, GREB1, PRDM15, CBR4, C1orf174, EXD2, MIR4665,
MIR18A, CITED2, INO80, MIR4486, PKD1, MUC20, MIR4510, ZNF473CR, LYPD3, PNPLA7, AFAP1-AS1, KANK4, MIR4692, HIBCH, ATP6V0E2, ICE2, CNKSR1, BMP8B, PPIB, LOC100270746, ADAMTSL1, KIF14, HIGD1A, COX6C, CD69,
MIR3941, KCNA4, EPSTI1, ATP6V0A1, C11orf52, HJURP, LOC283914, ERCC1, AKT1S1, MIR1915HG, EPM2A, FKBP1B, FHL3, CNKSR3, POLA2, GNMT, CDC25C, ARHGAP5, HPS3, CHD9, STN1, NOS1AP, CD2BP2, NRXN2, CYP46A1,
KIRREL1, GLIS3, MIR4476, KCNH6, DYNAP, STEEP1, LSM14A, CYP27B1, MPV17L2, PIP5KL1, CTSK, MIR611, NPPA-AS1, CCNA2, DNASE1L3, DDA1, KDM4D, CBX1, KLHL21, MIR4727, NPY1R, MIR4740, METTL15, LGALS8-AS1, LOC643201,
MIR411, GDPGP1, LOC644189, MIR4266, CASP4, NUP98, FOCAD, H3C14, BORCS8-MEF2B, MIR19B1, LAMA1, COL5A2, IRF2BPL, ELMOD2, BORCS5, HSPB1, PLAA, MVK, LOC646999, MIR636, NBEAL2, LOX, C1orf122, L3MBTL4, NOSIP,
PLAC4, MKRN7P, GOLGA6L6, PGBD1, BRWD1, L3HYPDH, AVL9, PDXDC1, CKS1B, IL24, LOC100131496, POGLUT3, PRKAA2, MRPL18, DNAJA4, BBS4, HNRNPA1, MLLT6, KRT34, B3GAT2, POLR3G, LSM12, PPIL1, ARAF, CFAP299,
ACTL10, OR2B11, EDIL3, LOC100129620, PMS1, NDFIP1, MMD, BRMS1L, LRRC45, FNDC5, DPY19L3, MIR4718, NFXL1, IRAK1BP1, FAM76B, MIR4505, CCM2, GNG12, ETV1, FBXL13, MIR1180, KRTAP20-1, MAP4K4, IKZF3, FARSB,
APH1A, DNAJC30, APOBEC4, FAM43A, HOXD1, DUSP7, CCDC93, DPYSL3, CCL13, NTNG1, APOL4, DEDD2, MIEF1, DAZAP1, FIS1, CHIC1, CENPN, NUBP1, COA5, CTDP1, CNTFR, FAM86B1, PLPP3, NFATC2, CLDN2,
MYCNOS, CREB3L2, GIP, IGDCC4, DHRS2, MTHFD2, AP2A1, FUBP1, IMPA2, FAM149B1, LRFN4, AFTPH, FGD2, ALG11, CHST14, DOCK5, COL26A1, PIK3R5, MIOX, MIR4801, KISS1R, PHC3, DCXR, DOCK1, AKR7A2,
CDCA7, OAZ3, FARS2, MXRA8, CGA, MIR3688-1, APLP2, CIB2, MISO1, CEP19, KTI12, MMP16, ARID5A, GUCY2C, DARS1, LOC100507373, BIRC5, MOB3A, FCRLA, LOC100132735, LOC200772, MIR299, CSAG1, AKNA, CD55,
EFCAB10, CNOT4, AGO1, LOC100506314, ARHGAP17, ASPM, IL31, DCK, MIR3917, HEBP1, MIR3130-1, LRAT, NUDT16, ICAM1, ERLIN2, OR51T1, CCDC59, NAB1, PGAM5, ACSL3, HDHD2, MMGT1, EOGT, EVC, ADAMTS2,
LOC727710, NUP54, HSD17B11, MIR4513, TMEM273, EOLA1, DNAJB7, CLCN7, CEP126, H2AX, CSMD1, LINC02870, ATXN7, CCL8, MDGA2, ESYT1, EGR2, PPIAL4A, NLRP10, CXCL11, LIPC, EIF4H, AURKB, INHA, FERRY3,
CD37, ADPRM, PLEKHH1, PDE11A, DOCK11, KDM3B, IMP4, ENDOG, EPPIN-WFDC6, COX11, HEXIM1, MRPL10, PDE12, NKX6-1, FBXW4, CAB39, CTSC, AUTS2, ACER2, DIRAS1, NARS1, PRMT9, NIPSNAP3A, PDE7B, GPX4,
LOC286367, DNAH3, KRTAP5-2, HOXC13, BTBD7, FAM24B, KLF2, BACE1, ASH2L, NKAIN2, BTN2A1, CR1L, CCDC127, MAPKAPK5, NF1, PPP1R3A, PRKAA1, LRRC25, CMBL, ALDH4A1, KHSRP, HERC6, ALOXE3, ENO2, FAM138D,
CNOT6L, CAMK1D, AHNAK, CBX3, P2RY6, CLSTN3, COL6A6, SACK1H, GLTPD2, IAH1, KLRC3, FAAP20, IRAK1, MAGEB2, PEX10, DCLRE1B, HAAO, PLSCR4, LOC100130987, MLF1, FADS2, CCNE2, NAXD, FBXO17, DDAH2,
PFAS, CDSN, LOC100130301, PABIR2, HOXB6, IL2RG, ANGPTL1, PPP1R12B, ADGRA3, DNAJC27, CD180, ARHGEF39, SPRING1, CEBPD, SLF2, HAUS2, ADTRP, QTMAN, LMAN2L, CRY1, FAM138C, CCND3, BANP, MIR3193, NAF1,
ABHD4, KIF1A, CCSER1, MIR130A, ANKRD42, MINDY1, AVPR2, NPTN, PLXDC2, PMM1, ECHDC1, CCDC125, DDX47, BBX, NHLRC4, CSNK1G2, MCM6, MRFAP1L1, LOC100128239, KDSR, HEXA, MFSD6, PCDHA7, FIGNL2, OR8D1,
CFAP90, CELF5, DMBX1, BMP2K, C1RL-AS1, EOMES, HRK, CCL3L3, LINC00208, MIR3975, KANK2, KCTD20, ATP2B2, MIR4658, JAK3, OR10H2, EFL1, CPEB4, PLCH1, DOT1L, MYCL, KCTD7, AFF4, PDLIM1, PLPPR5,
CERS2, NEDD8, GCDH, PRM1, ID2, LRRC75B, POC1B-GALNT4, ARMC10, CERKL, DHPS, HSPBAP1, LEPROTL1, NAV1, HPS6, ATR, CREBBP, MIR1322, ID4, DDX39B, MPV17, P2RX5, MGAT4B, F13A1, ISCA1, HS1BP3,
OLA1, N4BP2L2, ACO1, GLDC, DPH2, ELAVL3, H2BC12, MAGEB3, NDRG2, GRK4, INTS6L, LIMA1, OSMR, MIR4453HG, H3C12, MIR4423, NDUFS6, ATAD5, ACSM3, LOC100506207, IRF1, CSTF3, PBX3, ARHGEF3, CREB5,
HYAL2, CYP1A1, CCT3, EPAS1, HSPA13, GSX2, LINC00474, MIR190A, IQCK, ABHD10, WASHC3, CDKN2B, CEP290, NEURL2, MARCHF9, MIR548X, PLEKHH2, APOL1, POLD4, CD200R1L, BBOF1, INMT-MINDY4, EFHC2, ADORA2B, PLLP,
BARHL1, ARK2N, ALAS1, P2RX6, MIR4269, DEPDC4, CSMD3, VCF2, KRTAP1-5, ENG, BRF1, BLNK, CSRP2, LAMTOR3, CYP2R1, LRRTM1, CPN2, CASP8, ANKRD40, LOC643733, POC5, NPHP3, DGKZ, MLEC, H2BC9,
GUCY2EP, ITPK1-AS1, PNLIPRP3, HOXA10-HOXA9, CACNB2, CCDC34, BORCS7, MKNK1, AGK, MESD, MYH11, HSPA4L, CLINT1, CCL20, MAP3K12, BCL2L2-PABPN1, CDC40, CPEB1, CCNB2, PRNP, CALCB, AZGP1, DCUN1D4, KBTBD3, FGF2,
PPP1CB, AGAP1, NCAPH2, PINK1, DRAM1, CD53, ACSM4, NFYB, CACNA1I, MIR762, CCNL2, EML1, PSME3IP1, KY, HINT3, GTF3C2, ARSI, COA6, PGM2, PCNA, NRARP, AARS1, PLEKHM3, ASXL1, LARGE1,
ARHGAP18, CLEC5A, ANKS1B, H2BC4, KIF11, MIR374C, MAPRE1, OR11G2, MTARC1, RUMY4, GTF2H2C_2, MIRLET7F1, B3GNT7, LOC145837, CAMK1, MIR3613, ERO1B, LINC01621, NIPSNAP2, ADAM19, CPZ, NAA38, MIR1206, KRTAP3-1, MAP4K2,
PITHD1, KIAA0319, DDIT3, ECT2, DNM1P35, CDHR4, KCNQ3, CATSPER2P1, MIR4703, CDC25A, HSPB3, BORA, C20orf203, METTL22, KIF21A, NUP62, FBXO46, CAPG, ATP6V1E2, PEX39, LOC100134368, FPR3, ANP32A-IT1, GTF2IRD2, BCCIP,
FBXO40, LOC285889, GTPBP3, PDCL3, BNIP3, MIR3671, MIR20A, CROCCP3, DUSP5, ABI2, CALR3, NUCB2, ABI3, LARS1, ADCK5, NPC1L1, CLDN7, CELSR2, OVCA2, CLCN3, ALG10B, MIR7-3, CLSTN1, HDAC5, LOC100271832,
NOC3L, ADCY2, DAZAP2, ASCC1, CDNF, COG3, OR6C4, EXOC3, C1QL2, CCT6A3P, MIR3128, GCH1, BEND7, MRPS18A, REX1BD, GAB2, GGA1, CPQ, HABP4, HPSE2, CWC15, FRMPD4, CCL16, NDUFAF7, PPP3R1,
DYRK2, NCAPH, ATN1, LOC389247, COL9A3, METAP1D, FAM162B, ANO3, LOC729950, ARHGAP25, NRDC, KLHL20, AHI1, ARL8B, LPO, PRKACA, ITSN1, LOC441242, LINC00471, LIPM, LOC643802, PCSK6, POU6F2, IRGQ, CACNG3,
PLEKHO2, LYRM2, ASNS, KIF3B, GLTP, NUDT11, MIR330, MBOAT4, FOXO3, MACROH2A1, ISLR2, GRAMD1C, FAM225B, DBIL5P, NHSL3, MAFG-AS1, EPN2, CCDC39, MIR4316, PLXNA2, PPTC7, GPR107, CTNND1, MALL, HIF1A,
MDH1B, EBF3, ANKS6, NIPA2, KLHL9, PDK1, HMHB1, ANLN, MIR4523, CMTM2, LINC00309, IRS2, KCTD5, EID1, CNGB1, OAF, CDK20, FMR1NB, ING2, POLR1A, OR1F1, JUN, DMXL1, CCNT1, ACAD10,
ABHD16B, PAK2, CROCCP2, ATP5F1C, PRDM8, PDHX, PRKAR1A, GPX1, ATP11C, ATP8B3, ARG2, COLEC12, CRELD2, WASHC2A, AAMDC, G2E3, PLAAT5, SLC9A3-OT1, ALDH6A1, ATRIP, HASPIN, BPIFA2, NUDT8, EEF1B2, DNAAF11,
DOCK9, GBE1, CLDN11, ADO, AKR1D1, LY86, MESP1, MYH14, KIAA0825, IFFO2, FUBP3, ASB7, KIAA1549, HELB, METTL2B, LRIG3, PLEKHF2, MIR4524A, LOXL3, ABHD3, IVL, AADACL3, CNRIP1, PROS1, LANCL2,
MIR106B, LCP2, CCP110, MS4A5, LRCH1, IFI16, IMP3, LINC01588, NPM1, MIR194-1, CDC16, LRRC3C, PHLDB3, CCT5, PNPLA3, TWNK, LINC02909, POP7, NECAP2, PLEKHN1, MIR424, YJU2B, CLDN9, GPBAR1, AKIRIN2,
MED20, CLDN10, DSTYK, KIAA1549L, NLRX1, KDM1A, ELAC1, WASHC2C, NCEH1, KCNK2, HYAL3, HOXA7, CLDN12, MTFP1, DTX2, APOBEC3F, ORC5, CPSF7, FZD10, KRT7, LOC648987, MED8, ADAT2, CARS1, LOC100130452,
MAPK4, CTSF, FXYD5, ATXN2, PIK3IP1, GLE1, NAA16, FLVCR2, MIR4734, PPP1R14C, G3BP2, CTBP1-DT, MAOA, MAN2A1, MIRLET7A1, GEMIN8, LRRN4CL, MIR1471, C1QTNF1, ESPNL, LOC339807, MPC2, MKKS, SLC60A2, APRT,
MIR4687, DYNLT3, ALG3, MORC2, HAP1, KLHL32, FETUB, BRCA1, CCDC184, PCYOX1, KAT2A, IL10RB, TNFRSF10A-DT, MIR4472-2, LOC340357, ACVR1, EXOC3L1, BBLN, CCDC126, CENPBD1P, EPYC, GTF2E2, DORIP1, BCRP3, ACSS2,
MUC15, CCDC88C, ADH7, GCFC2, TRAPPC14, ESPN, EXTL3, OR10V2P, LPXN, MIR505, MTERF4, AMACR, ADAMTS18, GBA1, KDELR1, CHRNA5, MIR4429, HOXD13, MIR4327, GPN1, ADAMTS19, MSTO1, ABCG1, PDIA3, PITRM1,
CHORDC1, CRELD1, AAA1, IRS1, MIR4673, TMEM131L, ORAI1, F2RL2, INPP1, IGF2BP1, ADIPOQ, PLA2R1, CHRAC1, LBX2, GLB1L, PEAK1, SMIM45, AHDC1, FXR1, DDX21, PJA2, DCAF13, C1S, COX5A, CDKL1,
IGFL3, DEFB134, FAM184A, MRPS15, LOC730101, IKZF4, INSIG2, LOC645513, MS4A1, BRD8, MIR153-1, GTF2H2B, B4GALNT3, PMS2P2, LOC642846, NOX1, B3GAT3, GP1BA, CDC42EP1, PAK1IP1, CLSPN, CYP3A43, LAMP5, LOC391322, PLEKHA3,
PACS1, GLMP, IFT27, ARL2, ETS2, MIR3682, JAZF1, NADK, LOC730668, GTF2H2C, NEK11, AIFM3, CECR3, FAM227B, FIGN, GTF2A1L, SNORD138, CKS2, ATP6V1C1, H3P6, GOLGA8IP, DCT, FAM217A, MIR3188, FIP1L1,
MIR4461, NGDN, ALDH1L2, CC2D1B, PMVK, NCDN, KLRC1, ITGA2, GASK1A, CDK5RAP2, MFSD2B, FABP2, MFN2, PRIM1, GSTM3, LAS1L, NAPSB, DSG2, MIR1207, CRHBP, NPC1, CABCOCO1, NRG4, FRMD6, DENND1A,
NFATC4, INTS1, ADAT3, AP4S1, MRPS28, ASS1, ABCF3, ARL2-SNX15, GALT, MAPKBP1, NLRC3, PPP2R2A, MST1R, DENND2D, LAMTOR4, KANSL3, BCL2L2, ACAT2, MIR4491, NDUFA8, GORASP2, H6PD, GEMIN5, ZC3H11D, GUK1,
GRB10, AQP8, ETV3, ANKZF1, C19orf25, DNAI2, GBP5, FAM86C2P, OSBPL6, RUMY2, ATF7, CCDC157, LOC100506469, DGKE, CRYAB, SHFL, MIR507, ADD3, LOC284798, DHX8, GATAD2B, BICC1, DBNL, MIR663A, PAQR9,
LOC100289561, H3C13, PCDHGC3, MIR4795, CHRNB3, MGST3, NIBAN3, ARHGEF26, MIR3689D1, ACP4, KRTAP7-1, LMCD1, PFDN4, ACVR2A, AMBP, JAZF1-AS1, OR6K3, PLK5, FCN1, COL15A1, BCAT2, PNMA8A, ANKRD49, OR6C76, DPF2,
CCDC154, MYOZ3, MST1, MINDY3, IL33R, MTMR9, IRAG1-AS1, MTR, CHAF1A, C7orf25, MIA2, GP1BB, CCL5, OTUD5, KANSL1L, CSTPP1, HAPLN1, LIN37, GIGYF2, MLXIP, CAMK4, DCAF5, BTG4, CDC5L, OTUD6B,
ACOT8, DVL3, MCM8, CIITA, MED26, CACNA2D3, LRRC8A, ACTR5, PCYOX1L, LOC100505795, ADGRE5, MIR4435-1, MIR31, LPCAT1, GABPA, ABCC5, GRIN1, DAW1, CPM, ARB2A, ANTXR1, CASP10, IQCN, MIR4744, GTF2F1,
ENAH, KLF11, IGF2R, CALB1, MIR186, IFNGR1, ETFB, MIR3199-2, GPR6, CFAP276, MAST2, ADRB1, BRAT1, PHF24, CARHSP1, HS3ST6, NAT10, ANKRD17, PNCK, DXO, ATP2A3, CD320, KCNC1, GNAT3, LOC100506801,
BICDL3P, FSD1L, MBD5, PRADC1, HAND2, ARIH1, H2BC14, ALPK3, NUP50, FBXO8, KCND2, CEBPG, KNDC1, MYL12B, PDZRN4, CFLAR-AS1, EPHA1, ASTL, KCNC2, CCL22, PCDHB8, JMJD4, LHFPL6, MRPL34, POLR2J,
LOC157273, OOEP, COPS9, ERO1A, KDM5A, ARHGAP32, DCTPP1, GNG2, GSPT2, PIGB, COX18, LOC100289230, MIR3142, IL1RAP, LINC00862, DNAJC3, POLR2I, C1orf210, DNTTIP1, BRI3, ANGPTL2, MSH6, ARHGEF33, PRKG1, PRKACB,
NELFCD, HCG25, GTPBP10, PIK3AP1, BCL7C, COQ10A, GID4, MAT2A, MIR3692, GBA1LP, MIR134, MIR101-2, CZIB, NRG1, CNGA3, MCC, CT55, GUCY1B2, POM121L12, NFE2, MOSPD3, PEX6, OS9, MIR1262, ILK,
PDCD6, P3H1, C1orf35, PELI1, GNA14, CST8, PMPCA, DLEU1, KPLCE, ABCC6P1, PID1, MIR1539, ADCY9, IDH3B, LOC100132781, IFIT2, OR4K5, MAOB, MIR25, DNAAF5, MIR3178, PODN, ODAM, OR7E91P, ALDH3A1,
COL6A4P1, MAK16, AMTN, MUTYH, AMIGO2, GMPS, DENND1C, CCDC174, ANP32B, DRG1, APOB, B4GALT4, PCCB, HCFC1, PREX2, CBY1, MYO1G, CPD, LOC100131347, TASL, CDC6, FAM174C, IFT57, KLRK1, CEACAM3,
LAT2, MIR19A, FUT2, OTOP2, ACD, FFAR3, ADSS2, LARP1B, MTG2, NDUFAF5, MRPS5, ORC6, CNPPD1, LOC93622, GRIP1, PDE5A, MIR545, CEP152, MIR4437, DUT, BTN2A3P, DDX17, IGFBP6, CABYR, ACSF3,
ARHGAP28, ATG16L1, CNPY4, HHIPL2, MTOR, OR9Q1, ABHD14B, CHCHD7, FAM53C, IL38, MIR4784, LCOR, EMC1, ARHGAP23, EFEMP2, DESI1, F8, PCDHB5, NSUN3, B4GALT1, CLNS1A, KCNC3, PON3, PLTP, LOC100129027,
FDXACB1, MYL12A, FBXL14, PCED1B, MIR4309, EXT1, GIT2, H4C5, MIR3157, NCOR2, DGAT2, PCSK7, CHID1, AZIN2, DMTF1, ACTG1, IMMT, ATP6V1B1, ENOSF1, FAS-AS1, CNOT2, CDH24, TCIM, NUAK2, PCDH9,
KLHDC1, RHEX, EFNB1, CNOT11, DUSP23, LOXL4, ACP3, ANKRD40CL, FUS, C10orf88, MIR10A, IL7R, CXorf66, LOC151174
